Organism: Rattus norvegicus
Source: Alliance of Genome Resources disease annotations
Evidence codes: IEA electronic annotation

Associated genes (1):
- Clcn6 (Cl-/H+ antiporter 6): implicated via orthology, IEA based on CLCN6 (Hsa)

Disease: neuronal ceroid lipofuscinosis 15
A neuronal ceroid lipofuscinosis that is characterized by severe global developmental delay apparent in infancy or early childhood and that has material basis in heterozygous mutation in the CLCN6 gene on chromosome 1p36.
Identifier: DOID:0061189
Synonyms: childhood-onset neurodegeneration with hypotonia, respiratory insufficiency and brain imaging abnormalities; CLCN6-related condition; CLN15; CONRIBA
Parent terms: is a autosomal dominant disease; is a respiratory failure; is a neuronal ceroid lipofuscinosis; is a eating disorder; is a Neurodevelopmental Disorders; is a Muscle Hypotonia
